Relations of Homo sapiens IDH1 in curated interaction databases, through Pathway Commons

IDH1 interacts with AADAT (BioGRID) [PMID 31536960]; ACE2 (IntAct) [PMID 19924243]; ACOX1 (BioGRID) [PMID 31536960]; ADSS2 (BioGRID) [PMID 22863883]; AGA (BioGRID) [PMID 31536960]; AGGF1 (IntAct/BioGRID) [PMID 27229929]; AGR2 (BioGRID) [PMID 30575818, 31436131]; AHCY (IntAct) [PMID 28877994]; AK1 (BioGRID) [PMID 22939629]; AK2 (BioGRID) [PMID 22939629]; ANXA6 (BioGRID) [PMID 22863883]; ARF4 (BioGRID) [PMID 26344197]; ASF1B (BioGRID) [PMID 22939629]; ATL2 (BioGRID) [PMID 35271311]; BAP1 (BioGRID) [PMID 35446349]; CAB39 (BioGRID) [PMID 26344197]; CALM1 (IntAct/BioGRID) [PMID 31983428]; CALM2 (BioGRID) [PMID 31983428]; CALM3 (BioGRID) [PMID 31983428]; CALR (IntAct) [PMID 32814053]; CBX3 (BioGRID) [PMID 22863883]; CDH1 (BioGRID) [PMID 25468996]; CDK1 (BioGRID) [PMID 35143931]; CDK2 (BioGRID) [PMID 21319273]; CEP57L1 (IntAct) [PMID 21516116].
IDH1 interacts with CHCHD4 (BioGRID) [PMID 31536960]; CHMP4A (BioGRID) [PMID 22863883]; COLEC10 (HPRD) [PMID 16236267]; CRACR2B (IntAct/BioGRID) [PMID 27229929]; CS (BioGRID) [PMID 31536960]; CSAG2 (IntAct) [PMID 32761762]; CSAG3 (IntAct) [PMID 32761762]; CTTN (IntAct) [PMID 28877994]; CUTA (BioGRID) [PMID 31536960]; CYRIB (BioGRID) [PMID 26344197]; DAZAP1 (BioGRID) [PMID 26344197]; DCK (BioGRID) [PMID 22863883]; DKK3 (IntAct/BioGRID) [PMID 27229929]; DLST (IntAct) [PMID 32814053]; ECHS1 (BioGRID) [PMID 31536960]; EFHD2 (BioGRID) [PMID 22863883]; ELAVL1 (BioGRID) [PMID 19322201]; ENO2 (BioGRID) [PMID 31536960]; ETHE1 (BioGRID) [PMID 26344197]; EZH2 (BioGRID) [PMID 36517590]; FAM131A (IntAct/BioGRID) [PMID 27229929]; FDPS (BioGRID) [PMID 22863883]; FHL2 (IntAct/BioGRID) [PMID 27229929]; FIGNL1 (IntAct/BioGRID) [PMID 27229929]; FNDC3A (BioGRID) [PMID 32963011].
IDH1 interacts with GLRX3 (BioGRID) [PMID 22863883]; GOT1 (BioGRID) [PMID 22863883, 31536960]; GSR (BioGRID) [PMID 31536960]; HSD17B4 (BioGRID) [PMID 26344197]; HSPA1A (BioGRID) [PMID 32687490]; HSPA1B (BioGRID) [PMID 32687490]; HSPA7 (BioGRID) [PMID 32687490]; HSPA8 (BioGRID) [PMID 32687490]; HSPE1 (BioGRID) [PMID 22863883]; IDH2 (BioGRID) [PMID 26344197]; IDH3A (BioGRID) [PMID 26344197]; IDH3B (BioGRID) [PMID 26344197]; IDH3G (BioGRID) [PMID 26344197]; IGF2BP3 (BioGRID) [PMID 35031058]; IRF9 (HPRD) [PMID 16169070]; KYAT3 (BioGRID) [PMID 31536960]; LAX1 (IntAct/BioGRID) [PMID 27229929]; LINC01554 (BioGRID) [PMID 30809309]; LTA4H (BioGRID) [PMID 26344197]; MAPT (IntAct) [PMID 35063084]; MCFD2 (BioGRID) [PMID 31536960]; MDH2 (BioGRID) [PMID 22939629]; MOV10 (BioGRID) [PMID 22658674]; MYG1 (BioGRID) [PMID 22863883]; NAA40 (BioGRID) [PMID 33916271].
IDH1 interacts with NAPA (IntAct) [PMID 28877994]; NAPG (IntAct) [PMID 28877994]; NEK7 (IntAct) [PMID 32814053]; NME1 (BioGRID) [PMID 22863883]; NME2 (BioGRID) [PMID 22863883]; NTRK1 (BioGRID) [PMID 25921289]; NUP62 (IntAct/BioGRID) [PMID 27229929]; NXF1 (BioGRID) [PMID 22658674]; OAT (BioGRID) [PMID 31536960]; OXCT1 (BioGRID) [PMID 22863883, 31536960]; PCBP1 (BioGRID) [PMID 26344197]; PECAM1 (IntAct) [PMID 32814053]; PEX5 (BioGRID) [PMID 20178365]; PGD (BioGRID) [PMID 31536960]; PHB2 (BioGRID) [PMID 26344197]; PHGDH (IntAct) [PMID 28877994]; PLEKHA4 (BioGRID) [PMID 31091453]; PLEKHA7 (IntAct) [PMID 28877994]; PLK1 (BioGRID) [PMID 35143931]; POLR3H (BioGRID) [PMID 33961781]; PPP6C (BioGRID) [PMID 27684187]; PRDM14 (IntAct/BioGRID) [PMID 27229929]; PRKACA (IntAct) [PMID 32814053]; PRKN (BioGRID) [PMID 35256949, 35509820]; PTMS (BioGRID) [PMID 22863883].
IDH1 interacts with RANBP1 (BioGRID) [PMID 22863883]; RBBP7 (BioGRID) [PMID 22863883]; RCN1 (BioGRID) [PMID 22863883]; RIGI (BioGRID) [PMID 32513696]; RPN1 (IntAct) [PMID 28877994]; RPRD1B (IntAct) [PMID 28877994]; RPSA (IntAct) [PMID 28877994]; RRBP1 (IntAct) [PMID 28877994]; RSPRY1 (IntAct) [PMID 28877994]; SAFB (IntAct) [PMID 28877994]; SAR1B (BioGRID) [PMID 35271311]; SBDS (BioGRID) [PMID 22863883]; SDC4 (IntAct) [PMID 28877994]; SEC13 (IntAct) [PMID 28877994]; SEC23A (IntAct) [PMID 28877994]; SEC23B (IntAct) [PMID 28877994]; SEC24C (IntAct) [PMID 28877994]; SEH1L (IntAct) [PMID 28877994]; SEMA7A (IntAct) [PMID 28877994]; SEPHS1 (IntAct) [PMID 28877994]; SEPTIN2 (IntAct) [PMID 28877994]; SEPTIN7 (IntAct) [PMID 28877994]; SERPINH1 (IntAct) [PMID 28877994, 32814053]; SET (IntAct) [PMID 28877994]; SETD1A (IntAct) [PMID 28877994].
IDH1 interacts with SF1 (IntAct) [PMID 28877994]; SFPQ (IntAct/BioGRID) [PMID 28877994, 35831314]; SGF29 (IntAct) [PMID 28877994]; SGTA (IntAct) [PMID 28877994]; SH2D3C (IntAct/BioGRID) [PMID 31980649]; SH3GL1 (IntAct) [PMID 28877994]; SH3KBP1 (IntAct) [PMID 28877994]; SHKBP1 (IntAct) [PMID 28877994]; SHOC2 (IntAct/BioGRID) [PMID 31980649]; SIPA1L3 (IntAct) [PMID 28877994]; SLBP (IntAct) [PMID 28877994]; SLC2A4 (BioGRID) [PMID 16396496]; SMN1 (IntAct) [PMID 28877994]; SMN2 (IntAct) [PMID 28877994]; SMTN (IntAct) [PMID 28877994]; SNRNP70 (IntAct) [PMID 28877994]; SNW1 (IntAct) [PMID 28877994]; SNX9 (IntAct) [PMID 28877994]; SORBS1 (IntAct) [PMID 28877994]; SORBS2 (IntAct) [PMID 28877994]; SOX2 (BioGRID) [PMID 34732716]; SPINT1 (IntAct) [PMID 28877994]; SPTAN1 (IntAct) [PMID 28877994]; SPTBN1 (IntAct) [PMID 28877994]; SQSTM1 (IntAct) [PMID 28877994].
IDH1 interacts with SRC (IntAct) [PMID 28877994]; SRRM2 (IntAct) [PMID 28877994]; SRRT (IntAct) [PMID 28877994]; SSR1 (IntAct) [PMID 28877994]; STOML2 (IntAct) [PMID 28877994]; STON2 (IntAct) [PMID 28877994]; SUGT1 (BioGRID) [PMID 22863883]; TALDO1 (BioGRID) [PMID 22863883]; TENT5C (BioGRID) [PMID 32963011]; TF (BioGRID) [PMID 31536960]; TGFBR2 (IntAct) [PMID 32814053]; THOP1 (BioGRID) [PMID 22863883]; TKT (BioGRID) [PMID 26344197]; TMOD4 (IntAct/BioGRID) [PMID 27229929]; TMPO (BioGRID) [PMID 28902428]; TP53 (IntAct/BioGRID) [PMID 34591612]; TRAP1 (BioGRID) [PMID 31536960]; TRIM65 (BioGRID) [PMID 33146694]; TRIM67 (BioGRID) [PMID 36215168]; TXNRD2 (BioGRID) [PMID 31536960]; TYK2 (BioGRID) [PMID 31536960]; UBE2H (BioGRID) [PMID 22863883]; UBE3A (IntAct) [PMID 32814053]; UBL7 (IntAct/BioGRID) [PMID 27229929]; UBQLN2 (BioGRID) [PMID 30442662].
IDH1 interacts with VCP (BioGRID) [PMID 35562734]; WDR5 (BioGRID) [PMID 33022573]; YAP1 (BioGRID) [PMID 27684187]; ZHX1 (IntAct/BioGRID) [PMID 16169070]; ZRANB1 (BioGRID) [PMID 35944360].